Transcription factor: pqm-1 (Zinc finger transcription factor pqm-1)
Organism: Caenorhabditis elegans
Source: TFLink, small- and large-scale evidence

Targets (3034):
dlat-1, pfs-2, ugt-40, erp-44.1, brc-1, gpa-9, stn-2, egl-44, gst-38, epg-5, let-711, snpc-3.4, nos-3, tent-5, pccb-1, eif-3.D, ugt-51, nhr-212, emc-6, pde-6, rgs-6, snt-2, perm-3, acr-12, tufm-2,
acox-1.4, tba-2, dhc-1, ugt-64, figl-1, flr-1, srg-13, rpl-36, math-18, serp-1.2, pgp-12, alh-10, npp-7, mrpl-49, alx-1, asm-3, prx-2, csr-1, cyp-13A12, coa-5, srr-8, cdk-11.2, memb-2, mcd-1, nhr-170,
asp-7, ucr-2.2, comt-2, vha-9, str-7, ugt-32, cyn-7, icp-1, algn-5, set-1, malt-1, math-21, pelo-1, prom-1, clec-85, lact-1, ocrl-1, pabp-2, ceclc-5, ctsa-3.1, nhr-71, rps-9, mex-1, cgr-1, aars-1,
ccz-1, gst-44, natc-2, sec-22, oaz-1, phf-14, fbxa-31, ncs-2, cki-2, fbxa-158, rbm-7, ncs-5, ubxn-2, dcn-1, math-22, natb-1, ttr-51, mrpl-47, mrps-10, mars-1, lig-4, lig-1, clec-66, cnnm-3, rpl-14,
reps-1, let-630, mdt-19, farl-11, col-8, haf-2, kgb-2, hizr-1, phf-15, cwc-15, lgc-25, mec-10, dhhc-10, mrps-25, sdz-1, zipt-2.4, nhr-66, mpz-3, syf-1, tag-321, gst-19, tpp-2, nhr-195, oga-1, sax-2,
zig-9, kle-2, gst-43, guk-1, mboa-3, cebp-1, cox-5B, shc-1, mdt-26, nhr-47, nhx-5, prmt-1, tbc-18, srw-66, hpo-18, slc-36.2, ubc-25, puf-12, iff-2, atic-1, cyp-32B1, vwa-8, ztf-18, clec-165, rme-1,
ugt-52, hpr-17, plrg-1, twk-33, pbs-1, elo-2, acp-7, kat-1, cas-1, npp-8, viro-2, coa-4, ahcy-1, sel-9, aat-8, str-261, dod-21, nol-58, ptr-24, rga-1, bag-1, rpl-17, pgp-11, clec-26, aagr-3,
rom-5, gpd-2, rpl-23, lpin-1, nhr-57, ccch-3, ugt-23, ufd-2, glo-4, dod-3, cyp-35C1, cyp-33E2, rnt-1, sas-6, mrpl-15, cmd-1, ska-3, mff-2, vha-15, syx-5, srr-4, irx-1, acs-11, ifd-1, clu-1,
gsy-1, math-4, sas-4, ppgn-1, fbxa-163, asp-1, slc-17.4, exos-2, sur-7, gfi-1, adh-1, atfs-1, ekl-6, cytb-5.1, memb-1, fbxc-58, nspc-17, col-69, nfya-1, flcn-1, lap-1, nhr-246, sfxn-1.5, aagr-1, emb-8,
mnk, nhr-68, ptrn-1, lid-1, sdha-1, nlp-40, klp-12, cpt-1, sulp-8, glr-6, hrpk-1, frg-1, usp-39, elt-2, let-754, psf-1, rde-2, exos-9, pmp-4, aco-1, rps-25, mrpl-32, selt-1.1, fkb-2, ins-7,
srx-50, swt-4, klp-7, cit-1.1, fmo-2, gpa-17, smgl-1, fbxa-21, ttr-45, nape-1, fbxa-138, atg-9, fars-1, frpr-13, mrp-3, ugt-46, spn-4, ztf-7, svh-5, cyn-10, eif-3.I, cyp-43A1, rad-23, cest-2.2, cel-1,
acl-5, fubl-2, cah-5, srt-22, pkd-2, frpr-5, tin-13, calf-1, tmed-3, fbxa-50, mpk-2, mes-2, atg-13, aly-3, gpcp-2, mocs-1, nhr-156, mom-1, syf-2, clec-169, snu-66, romo-1, lev-9, pgap-3, mpk-1,
cyn-5, fat-6, dao-5, trak-1, klo-2, cpn-1, str-39, act-5, rbm-3.2, lfe-2, ins-35, pdzd-8, nhr-291, hcp-6, mrpl-44, inx-16, ckc-1, dnj-14, cpf-2, gfl-1, taf-4, mdf-2, tmem-107, nfx-1, kup-1,
clec-61, tag-123, sago-1, idha-1, pan-1, pho-14, lin-2, fut-2, cpz-2, acs-13, sek-3, mrpl-40, enu-3.2, nop-1, tag-342, car-1, npp-22, arrd-19, pqn-21, unc-14, nhr-10, srpa-68, vab-8, acer-1, wdr-23,
mob-1, his-11, pept-1, eif-3.E, rpl-7, pri-1, ina-1, swt-6, gst-42, larp-5, idhg-2, pyk-2, pdi-6, hex-2, pals-20, lgg-1, glrx-10, ugt-33, lonp-2, snx-1, tes-1, lin-53, fbxa-135, fbxc-7, zwl-1,
ttr-23, cap-2, ard-1, akt-2, fbxa-63, gyf-1, let-721, pptr-1, smr-1, tufm-1, chat-1, cest-27, endu-2, lys-4, rbm-28, vem-1, fbxa-24, dct-18, kin-29, gst-29, npp-25, unc-62, ugt-39, taf-7.2, cdf-2,
nhr-154, col-2, sav-1, tbb-1, asah-2, atg-16.1, gba-1, rps-17, atf-4, gcy-35, ufd-3, snap-1, rpl-29, tps-2, ugt-4, ippk-1, bicd-1, folt-2, tag-353, nhr-49, lin-7, sulp-7, mzt-1, nhr-202, nhr-50,
rsp-6, clec-214, pdi-3, vha-10, unc-130, cct-7, gfi-2, unc-84, mif-4, clec-178, gei-8, odd-1, thoc-5, acds-10, mig-38, sek-6, rabn-5, srz-97, kbp-4, dna-2, eat-6, daf-3, arrd-18, sod-2, smgl-2,
maph-1.1, mboa-7, warf-1, nhr-78, rpa-1, bud-31, clh-3, erl-1, ND2, pfd-3, sqst-3, ile-1, znfx-1, fip-1, clsp-1, pph-4.1, his-40, srg-20, nhr-231, lmd-1, cest-32, nhr-80, cdt-1, rpl-24, attf-2,
txbp-3, sago-2, nhr-137, scd-1, enu-3.1, plin-1, dpy-30, mesp-1, uev-1, copa-1, unc-23, hsp-17, pygl-1, aex-5, rhr-1, act-3, apg-1, clec-4, rnf-145, bcmo-1, pes-5, misc-1, fpn-1.1, cox-4, Y74C10AM.1,
rheb-1, lap-2, egl-5, cisd-3.1, lin-23, cnnm-2, sdz-11, ilys-5, egl-21, fbxa-167, cdc-73, ldp-1, ilys-3, trm-2A, elt-4, lec-1, hrg-6, klp-18, hmg-1.2, hinf-1, selt-1.2, aqp-1, pvf-1, skr-19, fah-1,
nipi-3, tbc-6, col-65, haf-7, itr-1, clec-10, cpt-5, npr-30, drr-1, pals-32, ceh-18, acbp-3, dnj-19, math-37, pptr-2, rfip-1, pab-2, saeg-1, npa-1, daf-10, metl-6, gpb-1, ugt-48, tftc-1, lipl-4,
tag-343, npr-23, clec-49, magu-2, ent-6, tag-115, lsm-5, szy-20, mrt-2, pnk-4, cyn-1, imb-2, shc-2, lec-10, sek-4, dct-11, cyp-34A9, unc-11, fbxa-54, unc-31, pdhk-2, lron-10, flp-23, acd-1, zipt-9,
zip-12, wrm-1, otub-2, eif-3.J, bath-36, ints-4, npp-18, cdr-2, clec-173, timm-23, ech-3, cnt-1, ant-1.1, acox-3, acox-1.1, pcp-4, acl-7, cah-3, dct-6, mrpl-55, lem-3, abl-1, syx-4, oac-3, rpt-4,
pqn-52, nmrk-1, C15C8.7, prcc-1, rpl-8, pgp-2, hut-1, mep-1, srr-9, rbm-39, math-15, mrpl-34, ceh-39, lipl-2, asp-12, ugt-17, lys-6, hgap-2, clec-218, srw-54, nas-23, tba-7, mrpl-45, vms-1, dep-1,
abhd-3.1, lea-1, ral-1, cyp-34A6, dut-1, madf-6, mce-1, taf-11.3, tasp-1, thn-1, lag-1, hyl-1, ima-3, bmy-1, chch-3, blmp-1, attf-3, aip-1, nhr-108, amx-1, rib-1, oac-49, fld-1, gfat-1, lin-46,
rpl-31, ppat-1, mrps-34, plc-3, ptc-1, cpl-1, mdt-6, alg-2, sdpn-1, allo-1, cyp-29A2, rha-1, trx-3, tbg-1, acs-21, cest-1.2, gst-1, noca-1, lmp-2, tag-266, rbg-1, rab-39, ttr-46, ltd-1, pas-6,
atg9, vps-28, dyf-2, pes-4, klf-1, madf-8, rhi-1, rhy-1, zfp-3, fip-3, abu-13, algn-6, arrd-7, gst-13, ran-5, nex-2, ife-3, gpx-7, trap-1, tsp-2, fkh-9, ska-1, wht-3, hlh-13, suox-1,
mab-10, nhr-116, mrpl-36, mul-1, his-48, rsp-3, epg-6, pqn-65, clec-9, cisd-1, hmg-6, miz-1, lec-6, rtcb-1, pqn-92, ins-12, rps-3, unk-1, atf-6, gst-2, cap-1, nhr-106, ugt-38, dhs-12, math-14,
hsp-110, ver-3, spds-1, rps-12, got-2.2, imph-1, ceh-19, sms-1, cest-10, cee-1, ttr-15, cyp-13A4, ddx-17, cyp-34A2, slrp-1, cdd-1, gbb-1, math-41, frm-4, pyp-1, mig-1, sys-1, zip-2, fbxa-59, ets-6,
mrpl-19, clec-150, asah-1, acs-1, obr-1, sup-37, lbp-5, atf-7, nucb-1, pgp-3, pch-2, clx-1, ctf-4, hmit-1.3, dur135, mec-1, crml-1, cyp-33E3, ari-1.4, cyp-44A1, pqn-51, irg-7, gen-1, mpdu-1, haf-4,
spp-2, kbrl-1, slc-9B.2, itsn-1, fbxa-182, rab-18, fbxa-127, nas-10, vap-1, nuc-1, dhs-8, nsy-1, bbs-9, sid-2, acsd-1, nhr-42, copz-1, dct-17, str-101, dhs-22, lgg-3, lys-3, lin-24, hum-8, sucl-2,
cox-6B, xnd-1, ugt-5, wago-4, pmp-5, anp-1, ins-39, acy-3, crn-1, ints-5, rsl-24D1, ppw-1, icl-1, nhr-35, jmjd-1.2, skpt-1, fbl-1, cld-9, fbxa-26, klc-1, acin-1, hex-1, ndc-80, klp-15, spk-1,
cdc-50.B, glit-1, fbxa-99, vav-1, arv-1, smf-3, gly-13, swsn-3, asp-14, daf-19, dnpp-1, dhrs-4, egli-1, sdz-24, cyp-37B1, oac-6, lat-1, clec-54, smg-8, rfp-1, npp-6, uggt-1, spr-1, mans-1, msh-5,
lips-11, larp-1, adsl-1, dpy-1, clec-5, lin-66, srp-7, ajm-1, pfd-1, ncr-1, gcst-1, ipla-1, col-72, mcm-5, bath-26, pck-2, ikke-1, unc-69, slc-17.6, ckb-4, rpl-35, tsp-17, sop-2, mvb-12, lipl-3,
fbxa-82, spd-2, rnr-1, eat-16, ced-9, vha-11, gld-3, mth-2, C51G7.1, gst-28, dao-4, tag-267, oac-53, ugt-50, seip-1, btb-17, vha-14, ubq-1, comt-3, atgl-1, spe-39, fbxa-85, rps-10, ugt-44, ehs-1,
ugt-16, isy-1, cbs-1, clec-47, lim-8, eor-2, ostd-1, pak-2, kel-1, glc-1, ptr-21, nhr-48, camt-1, tbx-2, cyp-25A2, pqn-71, ND4, bca-2, taf-3, cul-1, umps-1, exc-15, bcat-1, hrpa-1, spp-18,
rbd-1, pcmd-1, atp-6, aat-7, ugt-34, bli-4, rga-8, bcmo-2, vdac-1, coa-3, sid-1, prx-14, arx-6, pas-3, rps-15, tomm-20, fkb-1, atp-2, trpl-5, phb-1, mogs-1, swsn-6, scc-1, prp-19, cpr-4,
ergi-3, mpc-1, unc-78, cup-14, let-526, sma-6, fbxa-73, spp-3, asp-6, slc-25A18.1, trpl-2, nhr-119, zip-6, sup-35, deb-1, mcm-2, chpf-1, nas-4, ttr-44, enu-3.5, dhs-1, asm-2, rbg-3, fbxa-3, acl-8,
ceh-38, ctc-2, fat-4, rps-28, fipr-17, gbh-2, srv-1, eef-1B.1, dhhc-4, pmk-2, toc-1, lars-1, fbxa-105, pgph-3, emr-1, fbxb-58, pola-1, iff-1, slc-30A9, tmed-10, gcy-28, imp-2, btbd-10, ipla-6, hgo-1,
eef-2, mbd-2, glp-4, rund-1, hmg-11, col-63, ife-2, sfxn-5, ztf-9, sas-5, magi-1, rbr-2, alh-9, nhr-117, daf-14, folt-1, ire-1, acs-22, tut-2, atp-3, rpl-30, nhr-13, rpl-18A, dlhd-1, chd-7,
gsa-1, gut-2, arrd-8, lys-7, npp-12, cpr-8, twk-5, prmt-5, fic-1, erfa-3, dct-16, gpcp-1, ttc-36, nfyc-1, nhr-130, lis-1, sfxn-1.2, cln-3.1, ceh-60, mboa-6, hid-1, sftd-3, sld-2, dbt-1, hcf-1,
natc-1, alkb-7, his-2, ifo-1, tatn-1, cbp-2, rps-4, clec-143, pqn-16, ddo-2, nstp-2, rpl-4, dld-1, cosa-1, fbxa-18, spp-8, cul-5, cogc-2, mcm-3, snfc-5, fmo-1, usp-5, vps-33.1, cdc-48.1, glo-3,
nhr-228, epg-9, cdk-4, acp-5, dhs-13, sams-1, cest-34, hsp-6, fbxa-51, vha-4, ptp-4A2, rft-1, oatr-1, oac-54, rsp-7, sel-10, ints-9, unc-85, nasp-2, nhr-143, faah-6, galt-1, rbm-3.1, swd-2.2, oac-20,
jhdm-1, glt-3, bre-2, nipa-1, rpl-22, fbxa-4, nol-6, rpn-9, hlh-11, pnk-1, rde-12, uda-1, fbxa-128, mmab-1, epc-1, cyp-35A2, pqn-59, pqn-90, nhr-131, nep-17, san-1, pfd-5, rpn-12, gid-8, dur-1,
ubxn-1, ads-1, mcrs-1, clec-225, let-413, osta-3, smg-5, pcp-1, ccch-1, ipla-3, lsm-7, ddx-19, maoc-1, pdxk-1, fbxc-23, czw-1, cyn-9, ltrpc2, twk-45, mrpl-28, eif-1, dhs-18, mel-28, dlc-1, daf-16,
bca-1, mig-13, vps-60, let-391, pkc-1, dnj-9, hrpl-1, mys-4, vha-1, icd-1, lys-2, knl-3, dnsn-1, kars-1, lmd-3, cts-1, rps-27A, nhr-203, egl-13, cyp-13A5, cyp-33C8, fbxa-64, ima-2, epg-4, dpyd-1,
nap-1, abhd-11.2, lbp-6, nxf-1, ttm-1, catp-2, inpp-5K, clec-126, let-522, fbxa-32, xpa-1, sec-16A.1, cyn-8, nono-1, snrp-40.1, prx-11, drd-1, hsp-60, cyp-37A1, ttr-36, spdl-1, ndx-6, pes-9, hmp-1, pcyt-2.1,
nob-1, lurp-1, thk-1, ubr-4, vha-8, bckd-1A, cpr-6, dpm-3, lem-2, bli-6, hprt-1, rack-1, tag-52, ins-11, rpl-38, glt-1, sptf-3, nhr-11, dnc-1, aak-2, daao-1, lsy-22, imb-1, ubq-2, hpo-34,
sam-4, spo-11, unc-112, alh-1, mre-11, hel-1, pcn-1, mrpl-37, pmt-2, mig-10, tag-281, his-1, ugt-18, rps-20, znf-598, mpz-5, dod-19, ddx-15, gmeb-1, pbs-2, pqn-41, acbp-1, srj-29, elt-3, rps-18,
cest-4, sdz-6, pqn-18, mrpl-12, lec-11, tin-9.2, math-24, cyd-1, srh-16, pxd-1, him-8, nhr-105, fbxa-38, clec-43, chup-1, frl-1, gcc-1, bra-1, nhr-168, cdk-7, bas-1, fust-1, sqst-5, rpl-6, phip-1,
nhr-173, lsm-1, clec-258, ifd-2, lem-4, abhd-5.2, nhr-206, nhr-213, cebp-2, dmd-7, vps-35, aakb-2, bre-4, slc-17.3, rpl-21, pek-1, pqn-70, cdr-6, tipn-1, znf-207, mtss-1, srj-49, alfa-1, csnk-1, hrg-5,
adal-1, acdh-9, ell-1, hlb-1, egrh-2, akt-1, rpl-41.2, zak-1, twk-10, sor-3, ppm-2, rsp-5, gba-4, C29F9.2, unc-50, ceh-99, puf-9, usp-3, fbxa-39, athp-1, pha-2, dhs-6, crh-1, pqn-29, fib-1,
rpl-36A, rps-8, kqt-2, mdh-2, nspb-4, ztf-17, gpx-1, eaf-1, sma-2, iscu-1, smu-2, dsc-4, rab-1, fbxa-74, ubql-1, smu-1, srr-6, math-40, hyls-1, glb-5, cyk-4, scl-2, tre-4, nubp-1, alg-1,
pals-14, ttx-7, clec-42, dagl-2, ran-4, nhr-112, rps-11, cyl-1, ugt-28, ogt-1, dhs-2, did-2, srw-7, let-23, nas-29, acdh-11, hpo-8, exo-3, rps-27, dhhc-7, cyp-33C3, jtr-1, calu-2, snf-1, nceh-1,
tig-3, scvp-1, unc-59, sod-4, rsr-1, pmp-1, rfc-4, rab-3, cyp-13B1, ekl-4, clec-84, nhr-56, nhr-226, clec-48, par-5, asb-2, copg-1, wee-1.3, chc-1, pix-1, fbxa-134, sti-1, lec-12, ucr-2.1, lin-54,
nhr-133, pgp-9, cccp-1, sft-4, rpl-5, hrpf-2, fil-1, xbx-6, aars-2, clec-51, math-44, mppb-1, pcs-1, nhr-69, atp-5, trpa-1, fcho-1, fbxa-88, clec-76, rde-8, lipl-5, tyms-1, eif-2Bbeta, ncx-6, asp-4,
pbs-3, lin-38, plc-2, fbxc-29, nhr-115, sco-1, dhs-26, vgln-1, fbxa-79, tag-96, spcs-2, dif-1, daf-36, cdkr-3, nrfl-1, fbxa-189, mdf-1, hat-1, gln-3, clec-7, sec-10, wip-1, cest-26, fbxb-85, mab-3,
maf-1, mrps-21, swsn-4, taf-11.1, idh-2, pals-19, oac-5, zig-13, aakg-5, cbp-1, ttr-48, cest-9.2, sto-1, sms-5, nhr-153, fbxa-219, ttm-5, tbc-11, htz-1, srh-170, sec-15, plp-2, mtr-4, lido-16, bath-40,
lpd-2, eif-1.A, ain-1, gsto-2, baf-1, cyld-1, soc-2, cth-1, rnf-1, scyl-1, ash-2, spas-1, tost-1, pgp-6, mtl-1, har-1, abts-4, edc-4, pcp-2, wrk-1, trap-3, immt-1, gbh-1, scl-13, jmjd-4,
nhr-92, lin-59, tra-1, clec-82, faah-3, lec-9, sucl-1, ceh-37, ugt-43, homt-1, slc-30A5, ani-1, eif-2beta, spr-2, clec-6, rad-54.L, pqm-1, nduf-9, lact-6, prpf-4, ksr-2, dod-20, acs-12, manf-1, oac-50,
stl-1, acl-1, madf-11, asp-13, tre-3, chil-23, kel-3, dre-1, rcs-1, clec-62, mek-1, hars-1, nkcc-1, viln-1, pqn-27, kreg-1, tag-294, plk-1, nbet-1, pho-11, nhr-177, cutl-23, hsb-1, mxl-3, unc-33,
eat-17, srz-62, ugt-6, mcm-7, raga-1, scl-23, nhr-207, cox-14, dad-1, mai-1, hsr-9, gmn-1, fbxa-53, fbxa-90, scl-20, acs-2, scl-12, gap-2, vrp-1, clec-107, klp-11, nhr-255, lec-7, sec-16A.2, ugt-19,
mob-2, clec-240, gst-8, rme-4, nhr-193, chmp-7, sec-12, nhr-28, rps-19, ogdh-2, cpi-2, ttll-15, taf-5, nhr-201, cest-25, acbp-6, daf-8, faah-2, dlk-1, sbt-1, rsu-1, duxl-1, haf-9, tag-325, ipla-2,
cox-10, sgk-1, fbxb-72, bre-1, tsp-21, math-34, clh-5, hsp-1, ift-43, dhs-20, xtr-2, nhr-280, nhr-161, pdi-1, sqv-6, fbxa-27, alh-13, drh-3, fbxa-15, msra-1, gcy-11, tax-6, pfkb-1.1, nlt-1, sta-1,
ubc-12, mrpl-17, cut-5, clec-265, frm-10, bath-46, cec-5, cox-5A, mat-1, best-7, imb-3, fbxa-55, mdl-1, dod-22, math-39, cyp-33C5, wht-2, lin-49, cept-2, twk-43, rpl-3, cest-35.2, par-1, fbxa-19, nhr-21,
slo-2, islo-1, gex-3, igeg-2, art-1, rpl-7A, uaf-2, pdr-1, clec-53, sgca-1, spp-16, elo-5, fbxa-136, alh-12, adr-1, sup-36, erm-1, nhr-247, gst-6, twk-23, fbxa-60, lys-8, pbrm-1, mrps-7, srd-26,
gba-2, supr-1, nhr-84, tram-1, ncbp-1, unc-43, atp-1, haf-6, aly-2, npp-3, cln-3.3, rpsa-1, mms-19, cept-1, peb-1, ostf-4, mog-1, rbx-2, daf-18, spd-5, arrd-24, SRP54, abt-2, odc-1, set-2,
rps-14, dnj-5, nit-1, ttr-37, gly-5, cest-5.2, rgba-1, elo-6, mct-4, rin-1, prk-1, aps-3, rpn-6.1, str-249, gst-5, cnk-1, exoc-7, ver-4, zfp-1, mtx-1, tiar-2, pas-7, zip-5, gss-1, aco-2,
tsp-12, crld-1, gst-32, rpl-39, rpl-12, drap-1, btb-16, rpac-19, eas-1, ctsa-2, cpr-1, nhr-17, ugt-58, sec-61.G, ego-1, sym-4, nduf-2.2, dhfr-1, lst-6, gst-4, etr-1, cpr-5, ile-2, pals-24, rpia-1,
ctc-3, fbxa-6, toca-1, acl-14, taap-1, pha-4, clec-83, mtm-5, fbxa-9, sbp-1, mys-1, rme-8, mdt-1.2, wdr-5.3, fbxc-33, adah-1, plpp-1.3, rbm-12, hmgr-1, cpi-1, let-767, cfim-1, ubc-7, srh-237, hmg-20,
mak-2, eftu-2, ppk-3, snb-1, mop-25.1, spat-2, dod-23, vpat-1, mtl-2, dgat-2, sftb-1, elb-1, tub-2, lipl-1, efk-1, nep-22, anc-1, pnc-1, wts-1, ctps-1, srbc-3, math-20, pacs-1, nhr-31, his-24,
abcf-2, cyp-33C7, atg-2, nhr-12, clec-205, gmps-1, coel-1, pho-9, thn-2, otpl-3, uba-2, tag-280, papl-1, cest-9.1, kin-3, ztf-2, myrf-1, trhr-1, gob-1, clpp-1, fbxc-19, srh-269, mdt-18, cgh-1, prp-31,
pgph-2, his-4, mcm-6, sqv-3, cec-7, tofu-1, ppm-1.H, clec-174, dbn-1, fkh-7, nhr-121, col-62, pcca-1, polh-1, rps-5, zipt-2.3, exos-4.1, ekl-1, met-1, fbxa-77, uggt-2, prx-19, chk-1, clec-78, lips-9,
sqst-2, mppa-1, scav-4, hrg-4, dnj-13, zip-11, mnk-1, mafr-1, pro-1, scc-2, zip-1, gad-3, oac-57, nhr-90, pigc-1, irg-4, crn-6, nola-3, dnc-2, mask-1, set-4, lgg-2, nkat-3, vps-25, jmjd-3.3,
nhr-286, vha-12, ran-2, crn-4, nhr-43, ptr-13, abhd-3.2, vps-36, lbp-7, sma-10, eps-8, set-21, cbp-3, hxk-3, cJTB-like, fbf-2, acr-11, rpl-37A, oac-7, zyg-8, nhr-135, rpl-18, mcm-10, elo-1, ctsa-4.2,
let-805, cpz-1, csn-1, drd-50, cest-13, tcab-1, catp-5, rpl-13, ucr-1, ubh-4, ttc-7, fbxb-7, kri-1, nas-19, vha-19, scav-6, nifk-1, dnj-29, fbxa-61, smc-5, mrpl-35, asp-3, best-5, moag-4, mpst-3,
wrt-3, ent-4, npr-20, dhs-7, fbxa-37, prk-2, coq-1, cct-6, dgk-2, aqp-4, dhs-14, ruvb-2, ifc-1, clec-57, lst-5, mml-1, gst-18, cor-1, gck-1, mig-5, wapl-1, cest-35.1, tdc-1, nmgp-1, glct-6,
sqv-8, cest-2.1, let-99, pals-31, ugt-22, serp-1.1, dhs-3, eif-6, syx-2, cyn-3, sec-61.B, fbxa-48, slc-46A, mau-2, hda-11, lact-2, rpb-7, rpn-7, snf-6, fbxa-164, cnb-1, ifet-1, rbm-26, cpt-4, impt-1,
ugtp-1, npp-1, sma-5, rpb-12, dhhc-14, sri-39, clec-227, got-1.2, aipl-1, nhx-6, ruvb-1, rocf-1, saeg-2, eif-3.H, aqp-11, prx-5, ldb-1, thoc-3, dhs-21, isp-1, nmat-2, mef-2, orc-4, nhr-79, max-2,
zip-9, abhd-12, ani-3, lsy-12, simr-1, lgl-1, acl-6, dhs-28, zipt-1, ugt-21, dhc-3, gstk-1, set-16, lin-15B, rmh-2, cey-4, tre-1, snr-2, nhr-8, tim-1, prp-8, nhr-64, kin-14, elt-7, acd-3,
gly-9, cyc-1, pmp-2, rbbp-5, fce-2, tald-1, xbx-9, zyg-11, fdgt-1, rsp-8, pas-2, pqn-91, ncl-1, tmed-1, pfas-1, trm-1, sqst-4, clp-6, hpo-9, cdr-1, apy-1, clec-8, bir-2, rad-50, epg-7,
gst-36, csc-1, bigr-1, aat-4, dpy-11, mboa-2, dnj-28, ugt-12, timm-17B.1, str-206, rpl-11.2, pash-1, shpk-1, urm-1, tmem-135, gcy-33, ced-5, plc-4, sma-3, rpl-23A.2, ugt-54, fzr-1, nog-1, sec-61.A, pcaf-1,
lin-13, tag-124, drr-2, fshr-1, ugt-7, eif-2Bgamma, haf-1, nurf-1, sqv-1, nduf-7, ddb-1, ncx-7, siah-1, nhr-136, clec-55, srw-86, wve-1, zip-3, ceeh-1, rpb-10, ephx-1, pqn-20, cct-4, rpl-9, atg-3,
mbk-2, nsun-1, gsr-1, lpd-9, elpc-2, sma-1, mrp-5, akir-1, unc-70, alh-5, orc-3, dpy-23, cbl-1, cyp-33C6, snx-6, mpc-2, pud-3, lmp-1, rpl-19, wwp-1, dlg-1, clec-65, gpdh-1, egl-4, catp-7,
acs-14, ints-2, atad-3, oac-14, wdr-12, unc-108, sru-40, col-151, chaf-2, vps-2, lon-2, ero-1, fpn-1.2, sptl-3, pqn-39, npp-19, tin-44, stau-1, pars-2, btb-9, xtr-1, zip-10, cyn-4, pqe-1, fbxa-209,
asp-8, dnj-10, elp-1, gtsf-1, hmit-1.1, tkt-1, gcsh-1, asp-5, mccc-1, his-3, pals-39, dnj-22, srlf-36, rps-6, ech-1.2, pqn-54, aqp-9, scl-21, ensa-1, maa-1, drl-1, kgb-1, top-2, egl-27, otpl-6,
utx-1, ampd-1, sdc-2, tba-4, hpo-6, sph-1, nrde-4, alg-5, sar-1, oac-31, tsp-9, arid-1, sptl-1, dhs-30, alh-8, cdap-2, sel-1, pfn-2, nuo-1, smd-1, ugt-61, scp-1, tsp-1, crt-1, srx-21,
xbp-1, swsn-1, phb-2, fbxa-72, srh-35, cnp-3, acs-7, ceeh-2, ints-1, bgal-2, sri-36, phat-1, pnp-1, trpp-10, nhr-58, lbp-3, sax-1, icap-1, skr-16, srx-125, hlh-30, nst-1, bcl-11, tag-244, ifc-2,
drd-5, ekl-5, fbxa-156, rpl-35A, plpp-1.2, gpdh-2, gfm-1, sre-48, pitr-1, hrg-7, pqn-67, prx-13, aakg-1, hosl-1, cup-5, nol-10, cpr-3, kcnl-4, ugt-20, ocr-3, glna-2, sas-7, lmtr-3, hacd-1, knl-1,
ctg-2, cpsf-1, tir-1, rom-1, smg-2, hsp-90, ifp-1, hmr-1, smcl-1, ubxn-6, crb-3, tsn-1, ist-1, mrps-17, zipt-2.1, rde-3, bcl-7, ppfr-1, lin-35, acdh-13, cgt-2, rab-11.1, act-1, srz-56, hpk-1,
rpb-11, clec-89, dpf-3, dod-17, cye-1, snpc-1.1, pigm-1, paqr-1, try-3, cdf-1, hrpu-2, ndk-1, aman-2, nol-56, cyp-33A1, rmd-2, skr-5, nspd-7, tag-120, ttr-49, vps-24, dod-24, glb-24, hpo-19, nhr-65,
exo-1, cyy-1, hsp-3, rpa-2, spc-1, unc-16, hcp-1, ran-1, ghi-1, ceh-79, grld-1, bus-19, txt-4, efl-3, epn-1, exos-8, vps-45, cyp-25A1, gcy-7, gcsh-2, nstp-8, clec-210, dhs-11, sqrd-1, spe-48,
arrd-11, ubxn-4, ugt-26, pole-1, cku-80, sms-3, mev-1, gpr-1, fahd-1, pigb-1, idhb-1, rpn-5, inx-15, mrps-31, clec-86, gtbp-1, hint-3, fbxb-96, nhr-210, mdh-1, eif-3.B, txdc-9, acs-4, abtm-1, frm-7,
tmbi-4, clec-170, anmt-2, lido-7, mlk-1, jun-1, try-10, cdk-1, nck-1, set-26, atg-16.2, add-2, arf-6, ND1, vps-37, eef-1B.2, metl-1, dcaf-1, sop-3, pab-1, glo-1, hphd-1, suca-1, ets-10, clec-67,
cyc-2.1, fat-3, clec-36, irg-1, klo-1, nhr-232, pitp-1, alh-7, dnj-16, adk-1, aex-4, emb-1, pas-4, erfa-1, ceh-93, cids-2, icd-2, mek-5, bet-2, srw-13, num-1, fip-4, vha-17, pyr-1, vars-1,
slc-25A42, trap-2, vha-6, ant-1.3, gfi-3, txt-7, rpl-32, acl-2, clec-140, apa-2, fbxa-190, ztf-13, psa-3, clec-72, ntl-2.1, fbxa-98, vnut-1, daf-22, ada-2, rpl-15, ver-1, cul-4, unc-32, dnj-12, acs-19,
dpy-22, spat-1, slc-25A37, ubc-3, moe-3, npp-14, nhl-2, rbg-2, cyp-33E1, sur-5, ugt-62, snr-3, tag-234, ugt-37, lsl-1, hmgs-1, gbas-1, dhhc-2, snr-6, eel-1, nkb-1, dhs-25, pbs-7, pri-2, cct-1,
ftn-1, rpb-3, vbh-1, daf-15, pkg-2, arp-11, rab-7, knl-2, let-70, nhl-3, unc-52, rps-7, rps-13, cest-3, cest-17, atg-18, dgn-1, gsp-2, mrpl-2, fbxc-54, sptl-2, obr-4, lbp-4, cdc-6, ifbp-1,
suco-1, bath-39, zipt-11, rad-51, pod-2, nhr-142, sacm-1L, paa-1, ivns-1, cgt-3, agl-1, rrsr-1, denn-4, endu-1, pals-34, rfip-2, fkb-6, ess-2, tap-1, hgap-1, pmk-3, ech-1.1, mak-1, aagr-2, tag-65,
nsf-1, prp-4, tag-340, acox-1.6, math-33, stc-1, marb-1, oac-32, fipp-1, srh-166, cdr-4, comt-4, nuaf-1, rps-26, ets-4, pfd-6, hpo-15, samt-1, gst-26, ccm-2, taf-6.2, erh-1, tps-1, pho-13, unc-40,
tbcb-1, nstp-6, ugt-30, men-1, cchl-1, flr-4, lin-36, cyn-12, col-74, xrep-4, let-383, emb-4, nhx-2, tns-1, pkc-2, nhr-180, clec-168, sin-3, nhr-107, rsks-1, FKBP-2, sdc-1, fbxa-76, pafo-1, arx-3,
rpt-1, mrpl-1, sir-2.2, hmg-12, nhr-179, nfm-1, fbxa-29, rer-1, spp-1, madf-10, ape-1, hrg-1, nath-10, pac-1, nra-4, elo-3, enpl-1, ddx-23, nhr-99, ent-7, pxmp-4, ntl-2.2, ced-12, rab-10, ymel-1,
ztf-27, cyp-33C12, efl-1, rpl-34, rict-1, let-502, praf-3, ccnk-1, str-15, asp-9, pqbp-1.1, uri-1, tctn-1, amt-4, gst-7, ilkp-1, ppm-1.G, ugt-2, sem-5, sri-5, fau-1, clec-75, cest-5.1, rpoa-1, col-38,
btf-1, lin-25, paf-2, mrg-1, rps-3A, rop-1, fntb-1, stt-3, gldc-1, rpt-2, rsp-1, sid-3, nhr-95, irg-3, clec-204, srh-89, sma-9, rcor-1, rsd-3, col-149, msp-38, math-10, syd-2, ugt-49, fbxa-157,
orc-1, angl-1, par-3, sdhd-1, polk-1, ech-9, ant-1.2, mel-32, pinn-1, pdi-2, bir-1, rfl-1, suds-3, aat-3, spat-3, sre-47, rpn-13, ugt-31, eif-3.C, srp-6, ech-6, frm-2, gpap-1, gst-33, haf-3,
pals-2, mtcu-2, ltah-1.2, twf-2, bath-47, nhr-45, prx-6, nas-33, paqr-2, gap-3, cash-1, asp-2, mcm-4, spp-14, cdl-1, rsp-2, pmt-1, dod-6, gakh-1, mct-3, upb-1, ifb-2, gpa-1, srr-2, ego-2,
egl-9, rgs-7, rps-15A, vps-32.1, pals-6, prx-1, str-60, trr-1, fbxa-25, nhr-104, smg-1, apb-1, lev-11, sulp-2, clec-56, nhr-88, egl-30, rilp-1, clec-186, lcmt-1, anat-1, cpt-2, nas-39, W01C8.5, ech-8,
ssup-72, dot-1.1, lpd-7, nasp-1, lin-40, cdc-14, gon-4, psf-2, spe-46, spl-1, hst-6, app-1, fbxa-35, tbc-9, clec-148, lex-1, dli-1, rps-24, dhs-23, ttr-47, uig-1, eppl-1, toe-2, agt-2, rbc-2,
mekk-3, bckd-1B, nas-24, abhd-5.1, ears-2, lips-5, cyp-13A2, stdh-1, acdh-7, CYTB, cyp-13A8, fmo-5, nhr-132, eef-1G, bar-1, pcp-3, act-2, pms-2, scpl-3, wht-1, spp-6, pqn-42, nmt-1, cey-2, ntl-11,
aex-1, scav-3, lin-9, rad-54.L2, rpn-3, gln-1, uba-5, vps-15, piki-1, rae-1, vha-13, micu-1, itx-1, evl-14, cup-2, dhhc-1, snpn-1, hyl-2, wht-7, prmt-6, hpr-9, tat-4, mrpl-23, apm-1, clc-1,
ugt-53, mrps-9, rde-4, crh-2, zip-4, clec-60, arrd-3, rpl-28, cul-6, sri-38, phm-2, lys-1, fbxc-28, lit-1, ufbp-1, nex-1, pph-5, pgp-1, ragc-1, mig-22, slcr-46.1, fbxa-13, rpn-11, idh-1, enu-3.3,
cit-1.2, dnj-20, git-1, nhr-184, lep-2, gei-4, symk-1, ugt-47, nhr-101, ahsa-1, mrps-24, gst-27, clec-71, col-71, cars-1, dve-1, ddp-1, acox-1.5, math-5, cox-6C, nhr-46, alh-6, akap-1, hmg-1.1, cest-8,
aps-1, tars-1, gad-1, ept-1, gtl-1, inft-2, piit-1, thoc-7, hrpu-1, sgt-1, teg-1, pifk-1B, nhr-3, brc-2, bath-25, nhr-178, sprr-2, ceh-7, tag-322, amx-3, cyp-35A5, dpy-27, clec-41, tos-1, mog-4,
ssb-1, kin-20, spp-5, smp-1, elo-9, mbk-1, gst-20, dkf-2, lact-9, lir-3, srg-45, nxt-1, pid-3, tbc-14, kcc-1, emb-5, cic-1, swp-1, rnh-2, akap-17A, fbxa-176, taf-12, hst-2, nspa-9, kynu-1,
srd-44, hpo-13, hrpr-1, skn-1, din-1, efr-3, poml-3, bris-1, klp-4, ubxn-3, nhr-61, rps-21, cdk-5, nrde-2, ctsa-1.2, pkc-3, rab-5, usp-14, sym-3, gcna-1, dct-19, nhr-55, cyp-13A1, vhp-1, pqn-87,
rbm-5, acox-1.3, nrd-1, rnp-2, sym-2, gdh-1, spe-6, pin-2, ints-11, fum-1, rps-29, srf-3, pyc-1, folt-3, ppm-1.A, ltah-1.1, wdr-46, fbxa-80, xdh-1, fox-1, slcf-1, ech-4, csb-1, nra-2, letm-1,
nhr-97, cdgs-1, par-2, rpl-10L, skr-3, lgc-52, pgp-8, che-6, nid-1, CelDi5, crp-1, dsh-2, sec-3, ipla-7, prx-12, srh-2, lin-28, rpoa-2, daf-41, nhr-16, nhr-256, pho-1, sre-23, mog-3, nfi-1,
ari-1.1, bath-42, fzo-1, rbm-42, lron-7, nrf-6, amph-1, lip-1, rpl-10a, srd-65, clec-221, egg-5, nhr-176, eea-1, sgn-1, mca-3, twk-26, aqp-10, cysl-2, cav-2, nas-25, vig-1, snr-4, dab-1, chst-1,
pld-1, patr-1, mut-16, mrpl-9, sre-1, cdh-10, sqd-1, zyg-1, jkk-1, nhr-38, nhr-208, dnj-11, vps-51, cyp-33C4, pry-1, eef-1A.1, rib-2, npp-9, ugt-1, kin-10, asg-2, gst-22, tank-1, ubr-5, ttc-4,
ceh-83, aex-3, sem-2, del-5, strm-1, mut-15, cmt-1, ify-1, clec-241, sptf-2, fil-2, sec-24.1, mif-3, atrn-1, cct-8, copd-1, rps-23, atx-2, abt-4, vha-16, ceh-20, hex-3, dhs-9, ttc-37, clec-50,
zen-4, mans-3, clec-63, snx-3, cyn-11, cua-1, mics-1, fbxa-30, mtm-3
